# rectum adenocarcinoma

Organism: Xenopus tropicalis
Source: Alliance of Genome Resources disease annotations
Evidence codes: IEA electronic annotation

A rectum cancer that derives from epithelial cells of glandular origin.

Associated genes (8):
- stat3.2 (signal transducer and activator of transcription 3, gene 2): implicated via orthology, IEA based on STAT3 (Hsa)
- eef2 (eukaryotic translation elongation factor 2, gene 1): marker via orthology, IEA based on EEF2 (Hsa)
- eef2.2 (eukaryotic translation elongation factor 2, gene 2): marker via orthology, IEA based on EEF2 (Hsa)
- stat6 (signal transducer and activator of transcription 6): implicated via orthology, IEA based on STAT6 (Hsa)
- slc7a5 (solute carrier family 7 member 5): marker via orthology, IEA based on SLC7A5 (Hsa)
- kdm6a (lysine demethylase 6A): marker via orthology, IEA based on KDM6A (Hsa)
- stat3 (signal transducer and activator of transcription 3 gene 1): implicated via orthology, IEA based on STAT3 (Hsa)
- stat4 (signal transducer and activator of transcription 4): implicated via orthology, IEA based on STAT4 (Hsa)

Identifier: DOID:1996
Synonyms: rectal adenocarcinoma
Parent terms: is a colorectal adenocarcinoma; is a large intestine adenocarcinoma; is a Rectum Carcinoma
